Organism: Homo sapiens
Source: Probes & Drugs

Targets (54):
- LIMK1 (LIM domain kinase 1): biochemical pActivity 6.21
- TTK (TTK protein kinase): biochemical pActivity 5.41
- FLT4 (fms related receptor tyrosine kinase 4): inhibitor; biochemical pActivity 7.36
- ABCG2 (ATP binding cassette subfamily G member 2 (JR blood group)): cellular pActivity 5.52
- SLC6A2 (solute carrier family 6 member 2): biochemical pActivity 4.68
- DDR1 (discoidin domain receptor tyrosine kinase 1): biochemical pActivity 6.45
- NR1I3 (nuclear receptor subfamily 1 group I member 3): biochemical pActivity 4.62
- MAPKAPK2 (MAPK activated protein kinase 2): biochemical pActivity 6.17
- KDR (kinase insert domain receptor): inhibitor; biochemical pActivity 7.9; cellular pActivity 7.62
- NR1H4 (nuclear receptor subfamily 1 group H member 4): biochemical pActivity 5.14
- FRK (fyn related Src family tyrosine kinase): inhibitor
- NR3C1 (nuclear receptor subfamily 3 group C member 1): biochemical pActivity 4.77
- EPHA1 (EPH receptor A1): biochemical pActivity 8.15
- BCR (BCR activator of RhoGEF and GTPase): biochemical pActivity 6.13
- FGFR2 (fibroblast growth factor receptor 2): inhibitor; biochemical pActivity 7.96
- FLT3 (fms related receptor tyrosine kinase 3): biochemical pActivity 6.25; cellular pActivity 7.09
- FGFR1 (fibroblast growth factor receptor 1): inhibitor; biochemical pActivity 7.76
- PDGFRB (platelet derived growth factor receptor beta): inhibitor; biochemical pActivity 7.66; cellular pActivity 7.54
- RAF1 (Raf-1 proto-oncogene, serine/threonine kinase): inhibitor; biochemical pActivity 8.6
- RIPK2 (receptor interacting serine/threonine kinase 2): biochemical pActivity 6.12; cellular pActivity 7.39
- HTR1A (5-hydroxytryptamine receptor 1A): biochemical pActivity 5.85
- ADORA3 (adenosine A3 receptor): biochemical pActivity 5.6
- RARG (retinoic acid receptor gamma): cellular pActivity 5.05
- CLK1 (CDC like kinase 1): biochemical pActivity 5.68
- GLRA1 (glycine receptor alpha 1): cellular pActivity 5.75
- ABL1 (ABL proto-oncogene 1, non-receptor tyrosine kinase): inhibitor; biochemical pActivity 6.12; drug target
- TBXA2R (thromboxane A2 receptor): cellular pActivity 5.2
- FLT1 (fms related receptor tyrosine kinase 1): inhibitor; biochemical pActivity 7.89
- EPHA2 (EPH receptor A2): inhibitor; biochemical pActivity 6.08
- RIPK3 (receptor interacting serine/threonine kinase 3): biochemical pActivity 6.43
- FGFR3 (fibroblast growth factor receptor 3): biochemical pActivity 7.21
- PDGFRA (platelet derived growth factor receptor alpha): inhibitor; biochemical pActivity 6.09; cellular pActivity 6.73
- MAPK14 (mitogen-activated protein kinase 14): biochemical pActivity 6.15
- DDR2 (discoidin domain receptor tyrosine kinase 2): inhibitor; biochemical pActivity 6.38
- EPHX2 (epoxide hydrolase 2): biochemical pActivity 9.3
- CSF1R (colony stimulating factor 1 receptor): inhibitor
- OPRM1 (opioid receptor mu 1): biochemical pActivity 5.35
- TEK (TEK receptor tyrosine kinase): inhibitor; biochemical pActivity 7.66
- NTRK1 (neurotrophic receptor tyrosine kinase 1): inhibitor
- EPHA5 (EPH receptor A5): biochemical pActivity 5.95
- BRAF (B-Raf proto-oncogene, serine/threonine kinase): inhibitor; biochemical pActivity 7.55
- CHRM1 (cholinergic receptor muscarinic 1): biochemical pActivity 5.62
- MAPK11 (mitogen-activated protein kinase 11): inhibitor; biochemical pActivity 5.72
- KIT (KIT proto-oncogene, receptor tyrosine kinase): inhibitor; biochemical pActivity 7.19; cellular pActivity 6.76
- DRD1 (dopamine receptor D1): biochemical pActivity 5.32
- SLC6A3 (solute carrier family 6 member 3): biochemical pActivity 5.59
- PTGS1 (prostaglandin-endoperoxide synthase 1): biochemical pActivity 4.76
- ABCB11 (ATP binding cassette subfamily B member 11): biochemical pActivity 5.52
- MAP3K20 (mitogen-activated protein kinase kinase kinase 20): biochemical pActivity 6.56
- MAP3K1 (mitogen-activated protein kinase kinase kinase 1): biochemical pActivity 6.33
- MAOA (monoamine oxidase A): biochemical pActivity 5.04
- RET (ret proto-oncogene): inhibitor; biochemical pActivity 7.72
- KCNH2 (potassium voltage-gated channel subfamily H member 2): biochemical pActivity 4.57
- CDK17 (cyclin dependent kinase 17): biochemical pActivity 6.14

Compound: REGORAFENIB
